GO term: negative regulation of ubiquitin protein ligase activity
Species: Danio rerio
Database: Gene Ontology annotations
Description: Any process that stops, prevents or reduces the frequency, rate or extent of ubiquitin protein ligase activity.
Identifier: GO:1904667
Synonyms: down regulation of protein ubiquitination activity; down regulation of ubiquitin ligase activity; down regulation of ubiquitin protein ligase activity; down-regulation of protein ubiquitination activity; down-regulation of ubiquitin ligase activity; down-regulation of ubiquitin protein ligase activity
Parent terms: is a negative regulation of ubiquitin-protein transferase activity; is a regulation of ubiquitin protein ligase activity
Aspect: biological process
Evidence codes: ISS sequence or structural similarity

Genes annotated directly (3):
- fbxo5 (F-box protein 5): involved in, ISS (happens during mitotic cell cycle)
- mad2l2 (mitotic arrest deficient 2 like 2): involved in, ISS
- usp44 (ubiquitin specific peptidase 44): involved in, ISS
